Organism: Sus scrofa
Source: Gene Ontology annotations
Aspect: molecular function
Evidence codes: IBA biological aspect of ancestor; IEA electronic annotation

Genes annotated directly (1):
- GMPS: enables, IEA; IBA

GO term: GMP synthase activity
Catalysis of the reaction: ATP + XMP + NH4+ = AMP + diphosphate + GMP + 2H+.
Identifier: GO:0003921
Parent terms: is a ligase activity, forming carbon-nitrogen bonds; part of GMP synthase (glutamine-hydrolyzing) activity
